Compound: Dicoumarol
Species: Homo sapiens
Database: Probes & Drugs

Targets (21):
- VKORC1 (vitamin K epoxide reductase complex subunit 1): inhibitor; drug target
- PCSK7 (proprotein convertase subtilisin/kexin type 7): biochemical pActivity 5.89
- NQO1 (NAD(P)H quinone dehydrogenase 1): inhibitor; biochemical pActivity 6.42
- PDE4D (phosphodiesterase 4D): biochemical pActivity 5.2
- TSHR (thyroid stimulating hormone receptor): biochemical pActivity 4.8
- CYP1A2 (cytochrome P450 family 1 subfamily A member 2): biochemical pActivity 4.9
- GPR35 (G protein-coupled receptor 35): cellular pActivity 5.89
- HISG: biochemical pActivity 4.22
- KMT2A (lysine methyltransferase 2A): biochemical pActivity 4.85
- LMNA (lamin A/C): biochemical pActivity 7.3
- FABI: biochemical pActivity 4.33
- CYP2C9 (cytochrome P450 family 2 subfamily C member 9): biochemical pActivity 6.91; cellular pActivity 6.52
- TP53 (tumor protein p53): biochemical pActivity 4.95
- MAPK1 (mitogen-activated protein kinase 1): biochemical pActivity 5.35
- ABCB11 (ATP binding cassette subfamily B member 11): biochemical pActivity 4.4
- CYP2C19 (cytochrome P450 family 2 subfamily C member 19): biochemical pActivity 5.0
- MEN1 (menin 1): biochemical pActivity 4.85
- CRYZ (crystallin zeta): inhibitor
- ALDH1A1 (aldehyde dehydrogenase 1 family member A1): biochemical pActivity 5.2
- CYP3A4 (cytochrome P450 family 3 subfamily A member 4): biochemical pActivity 5.3
- AKR1B1 (aldo-keto reductase family 1 member B): biochemical pActivity 5.39
